Compound: PD086308
Species: Homo sapiens
Database: Probes & Drugs

Targets (6):
- GABRA1 (gamma-aminobutyric acid type A receptor subunit alpha1): biochemical pActivity 7.21
- GABRA2 (gamma-aminobutyric acid type A receptor subunit alpha2): biochemical pActivity 7.36
- GABRA3 (gamma-aminobutyric acid type A receptor subunit alpha3): biochemical pActivity 7.33
- GABRA5 (gamma-aminobutyric acid type A receptor subunit alpha5): biochemical pActivity 8.66
- GABRB3 (gamma-aminobutyric acid type A receptor subunit beta3): biochemical pActivity 7.33
- GABRG2 (gamma-aminobutyric acid type A receptor subunit gamma2): biochemical pActivity 7.33
